GO term: fructose-6-phosphate binding
Species: Bos taurus
Database: Gene Ontology annotations
Description: Binding to fructose 6-phosphate.
Identifier: GO:0070095
Synonyms: fructose 6-phosphate binding
Parent terms: is a anion binding; is a carbohydrate derivative binding
Aspect: molecular function
Evidence codes: IBA biological aspect of ancestor; IEA electronic annotation

Genes annotated directly (3):
- PFKL (phosphofructokinase, liver type): enables, IBA; IEA
- PFKM (phosphofructokinase, muscle): enables, IBA
- PFKP (phosphofructokinase, platelet): enables, IBA
